Organism: Mus musculus (genes given as human orthologs)
Source: Harmonizome dataset MPO Gene-Phenotype Associations
Set type: phenotype
Association: gene-phenotype associations from phenotyping studies of knockout mice
Measurement: association by various assays depending on phenotype

Genes (14):
BCL2L11, BMF, CRH, ESRRA, FAS, GATA1, IL2, KLF13, LCN2, PKN1, PTPN2, TET2, USP21, WAS

Set: increased splenocyte number
increase in the expected number of cells of the spleen (Mammalian Phenotype Ontology, MP_0009338)
Link: http://www.informatics.jax.org/searches/Phat.cgi?id=MP:0009338
